Pathway: Bumetanide Action Pathway
Species: Homo sapiens
Database: SMPDB, Enrichment Map gene sets
Identifier: SMP0000088

Genes (31):
ATP1A1 ATP1A2 ATP1A3 ATP1A4 ATP1B1 ATP1B2 ATP1B3 ATP1B4 CLCNKA FXYD2 NR3C2 SCNN1A SCNN1B SCNN1D SCNN1G SLC12A1 SLC12A3 SLC12A6 SLC14A2 SLC1A1 SLC22A2 SLC22A6 SLC38A4 SLC3A1 SLC3A2
SLC6A20 SLC7A5 SLC7A6 SLC7A7 SLC7A8 SLC7A9
